nucleokinesis involved in cell motility in cerebral cortex radial glia guided migration
Canis lupus familiaris, Gene Ontology annotations

The microtubule-mediated movement of the nucleus that is required for the movement of cells along radial glial fibers as a component of the process of cerebral cortex glial-mediated radial cell migration.

Identifier: GO:0021817
Synonyms: nucleokinesis involved in cell locomotion in cerebral cortex glial-mediated radial migration
Parent terms: is a nuclear migration along microtubule; part of modulation of microtubule cytoskeleton involved in cerebral cortex radial glia guided migration
Aspect: biological process
Evidence codes: IEA electronic annotation

Genes annotated directly (2):
- SUN2 (Sad1 and UNC84 domain containing 2): involved in, IEA
- SUN1 (Sad1 and UNC84 domain containing 1): involved in, IEA
